GO term: regulation of striated muscle cell differentiation
Species: Caenorhabditis elegans
Database: Gene Ontology annotations
Description: Any process that modulates the frequency, rate or extent of striated muscle cell differentiation.
Identifier: GO:0051153
Parent terms: is a regulation of muscle cell differentiation
Regulates: regulates striated muscle cell differentiation
Child terms with annotated genes: positive regulation of striated muscle cell differentiation (12)
Aspect: biological process
Evidence codes: IMP mutant phenotype

Genes annotated directly (1):
- pat-9 (C2H2-type domain-containing protein;Zinc finger protein pat-9): involved in, IMP PMID:22616817

Further genes annotated to more specific terms (12):
unc-112, pat-4, unc-52, unc-97, unc-89, unc-22, cpna-1, unc-15, pat-6, clp-1, pat-3, pat-2
